GPM6B (Homo sapiens): relations recorded in curated interaction databases

GPM6B interacts with ADGRG5 (IntAct/BioGRID) [PMID 28514442, 33961781]; ALG11 (BioGRID) [PMID 33961781]; ARMC1 (BioGRID) [PMID 26186194]; CDCA8 (BioGRID) [PMID 26186194]; CLN8 (BioGRID) [PMID 23142642]; DGUOK (BioGRID) [PMID 26186194]; DHRS7 (BioGRID) [PMID 33961781]; DNAAF2 (BioGRID) [PMID 26186194]; EGFR (IntAct/BioGRID) [PMID 20029029, 31980649]; ELAVL1 (BioGRID) [PMID 19322201]; ERBB2 (IntAct/BioGRID) [PMID 31980649]; ERGIC3 (IntAct/BioGRID) [PMID 32296183]; ESYT1 (BioGRID) [PMID 33961781]; FAM162A (BioGRID) [PMID 33961781]; HAX1 (IntAct/BioGRID) [PMID 26186194, 28514442, 33961781]; MAPT (IntAct) [PMID 35063084]; MTNR1B (IntAct/BioGRID) [PMID 26514267]; NME2P1 (IntAct/BioGRID) [PMID 28514442, 33961781]; NUFIP1 (IntAct/BioGRID) [PMID 26186194, 28514442, 33961781]; SEC63 (BioGRID) [PMID 33961781]; SLC6A4 (IntAct/BioGRID) [PMID 18581270]; STOM (BioGRID) [PMID 33961781]; STX1A (IntAct/BioGRID) [PMID 32296183]; TM9SF1 (BioGRID) [PMID 33961781].